dolichyl-phosphate-mannose-protein mannosyltransferase activity
Gallus gallus, Gene Ontology annotations

Catalysis of the reaction: dolichyl phosphate D-mannose + protein = dolichyl phosphate + O-D-mannosylprotein.

Identifier: GO:0004169
Synonyms: dolichyl-phosphate-mannose-protein O-mannosyltransferase activity; protein O-mannosyltransferase activity
Parent terms: is a mannosyltransferase activity; is a catalytic activity, acting on a protein
Aspect: molecular function
Evidence codes: IBA biological aspect of ancestor; IEA electronic annotation

Genes annotated directly (2):
- POMT1 (protein O-mannosyltransferase 1): contributes to, IEA | enables, IEA; IBA
- POMT2 (protein O-mannosyltransferase 2): enables, IEA; IBA

Genes annotated directly: enables, IEA (5):
TMEM260, TMTC1, TMTC2, TMTC3, TMTC4
